Organism: Homo sapiens
Source: DSigDB
Evidence: ChEMBL activity

Targets (1):
- EGFR (epidermal growth factor receptor)

Compound: pd 174265
